Set: Silymarin
Species: Homo sapiens
Database: Harmonizome dataset CTD Gene-Chemical Interactions
Link: http://ctdbase.org/detail.go?type=chem&acc=D012838
Set type: chemical
Association: gene-chemical associations by manual literature curation
Measurement: association by literature curation

Genes (62):
- ABCB11 (ATP binding cassette subfamily B member 11)
- ABCC1 (ATP binding cassette subfamily C member 1 (ABCC1 blood group))
- ABCC4 (ATP binding cassette subfamily C member 4 (PEL blood group))
- ABCC5 (ATP binding cassette subfamily C member 5)
- ABCG2 (ATP binding cassette subfamily G member 2 (JR blood group))
- ACHE (acetylcholinesterase (Yt blood group))
- ACTA2 (actin alpha 2, smooth muscle)
- AHR (aryl hydrocarbon receptor)
- ALB (albumin)
- AR (androgen receptor)
- BAX (BCL2 associated X, apoptosis regulator)
- BCL2 (BCL2 apoptosis regulator)
- BCL2L1 (BCL2 like 1)
- CASP3 (caspase 3)
- CASP8 (caspase 8)
- CASP9 (caspase 9)
- CAT (catalase)
- CCL2 (C-C motif chemokine ligand 2)
- CCL5 (C-C motif chemokine ligand 5)
- CCND1 (cyclin D1)
- CFLAR (CASP8 and FADD like apoptosis regulator)
- CSF2 (colony stimulating factor 2)
- CSF3 (colony stimulating factor 3)
- CXCL8 (C-X-C motif chemokine ligand 8)
- CYP1A2 (cytochrome P450 family 1 subfamily A member 2)
- CYP2E1 (cytochrome P450 family 2 subfamily E member 1)
- ESR1 (estrogen receptor 1)
- ESR2 (estrogen receptor 2)
- GSR (glutathione-disulfide reductase)
- GSTA4 (glutathione S-transferase alpha 4)
- HMOX1 (heme oxygenase 1)
- IFNG (interferon gamma)
- IL10 (interleukin 10)
- IL1A (interleukin 1 alpha)
- IL1B (interleukin 1 beta)
- IL1RN (interleukin 1 receptor antagonist)
- IL6 (interleukin 6)
- KEAP1 (kelch like ECH associated protein 1)
- MAPK1 (mitogen-activated protein kinase 1)
- MAPK3 (mitogen-activated protein kinase 3)
- MAPK8 (mitogen-activated protein kinase 8)
- MAPK9 (mitogen-activated protein kinase 9)
- MGMT (O-6-methylguanine-DNA methyltransferase)
- MPO (myeloperoxidase)
- NCF1 (neutrophil cytosolic factor 1)
- NFE2L2 (NFE2 like bZIP transcription factor 2)
- NFKBIA (NFKB inhibitor alpha)
- NOS2 (nitric oxide synthase 2)
- NQO1 (NAD(P)H quinone dehydrogenase 1)
- PARP1 (poly(ADP-ribose) polymerase 1)
- PCNA (proliferating cell nuclear antigen)
- PTGS2 (prostaglandin-endoperoxide synthase 2)
- RELA (RELA proto-oncogene, NF-kB subunit)
- S100B (S100 calcium binding protein B)
- TGFB1 (transforming growth factor beta 1)
- TH (tyrosine hydroxylase)
- TNF (tumor necrosis factor)
- TNNI3 (troponin I3, cardiac type)
- UGT1A (UDP glucuronosyltransferase family 1 member A complex locus)
- UGT1A1 (UDP glucuronosyltransferase family 1 member A1)
- UGT1A6 (UDP glucuronosyltransferase family 1 member A6)
- XIAP (X-linked inhibitor of apoptosis)
